Organism: Canis lupus familiaris
Source: Gene Ontology annotations
Aspect: biological process
Evidence codes: IEA electronic annotation

Genes annotated directly (3):
- ADTRP (androgen dependent TFPI regulating protein): involved in, IEA
- GDF15 (growth differentiation factor 15): involved in, IEA
- HOXA7 (homeobox A7): involved in, IEA

Further genes annotated to more specific terms (18):
LRCH1 MIA3 NBL1 IL27RA CXCL12 CD69 PADI2 DUSP1 KLRK1 TNFAIP6 CCL21 MIF C5AR2 BCR GCSAM C5 EMILIN1 CCL28

GO term: negative regulation of leukocyte migration
Any process that stops, prevents, or reduces the frequency, rate, or extent of leukocyte migration.
Identifier: GO:0002686
Synonyms: down regulation of leukocyte migration; down-regulation of leukocyte migration; downregulation of leukocyte migration; negative regulation of immune cell migration; negative regulation of leucocyte migration
Parent terms: is a negative regulation of immune system process; is a regulation of leukocyte migration; is a negative regulation of cell migration
Regulates: negatively regulates leukocyte migration
Child terms with annotated genes: negative regulation of leukocyte chemotaxis (8); negative regulation of cellular extravasation (5); negative regulation of mononuclear cell migration (13); negative regulation of neutrophil migration (2)
